DNAJC14 (Homo sapiens): relations recorded in curated interaction databases

DNAJC14 interacts with ADRB2 (IntAct/BioGRID) [PMID 28298427]; AGTR1 (HPRD) [PMID 12446598]; ALDH3A2 (BioGRID) [PMID 33957083]; BSCL2 (BioGRID) [PMID 33961781]; BTG3 (IntAct) [PMID 35914814]; C1QBP (BioGRID) [PMID 33957083]; CCDC47 (BioGRID) [PMID 35271311]; CDKAL1 (BioGRID) [PMID 33957083]; CPVL (BioGRID) [PMID 26186194]; DDRGK1 (BioGRID) [PMID 33957083]; DDX39B (BIND) [PMID 14667819]; DDX42 (BioGRID) [PMID 33957083]; DERL1 (BioGRID) [PMID 34079125]; DRD1 (BioGRID/HPRD) [PMID 11331877]; ELAVL1 (BioGRID) [PMID 19322201]; EMC1 (BioGRID) [PMID 33957083]; EMC2 (BioGRID) [PMID 33957083]; EMD (BioGRID) [PMID 33957083]; ESYT2 (BioGRID) [PMID 33957083]; FKBP8 (BioGRID) [PMID 33957083]; GRAMD1A (BioGRID) [PMID 33957083]; GRPEL1 (BioGRID) [PMID 33957083]; HNF4A (BIND) [PMID 14988562]; IGSF8 (IntAct/BioGRID) [PMID 26186194, 28514442, 33961781]; KTN1 (BioGRID) [PMID 33957083].
DNAJC14 interacts with LSG1 (BioGRID) [PMID 33957083]; LYST (BioGRID/HPRD) [PMID 11984006]; MOGS (BioGRID) [PMID 33957083]; MTDH (BioGRID) [PMID 33957083]; OSBPL8 (BioGRID) [PMID 33957083]; OTULINL (BioGRID) [PMID 31056421]; PDZD8 (BioGRID) [PMID 33957083]; PPP1R15B (BioGRID) [PMID 33957083]; PSMD14 (BioGRID) [PMID 30745168]; RRBP1 (BioGRID) [PMID 33957083]; SARNP (IntAct/BioGRID) [PMID 26186194, 28514442, 33961781]; SEC61B (BioGRID) [PMID 34079125]; SEC62 (BioGRID) [PMID 34079125]; SEC63 (BioGRID) [PMID 33957083]; SENP2 (BioGRID) [PMID 33957083]; SIRT1 (BioGRID) [PMID 33961781]; SMPD4 (BioGRID) [PMID 33957083]; TEX264 (BioGRID) [PMID 33957083]; TNFSF12 (BioGRID) [PMID 33961781]; TOP3B (BioGRID) [PMID 35748872]; TRIM25 (BioGRID) [PMID 29117863]; UBE2N (BioGRID) [PMID 33957083]; VRK2 (BioGRID) [PMID 33957083].
DNAJC14 is in a complex with PDCL (CORUM) [PMID 17363375].